microRNA family: miR-190-5p
Species: Drosophila melanogaster
Database: TargetScan Fly 7.2
Method: predicted from conserved seed matches in 3' UTRs; 8mer sites are usually the strongest, then 7mer-m8 and 7mer-A1

Predicted targets whose best site is 7mer-a1 (111):
5-HT2A, Adar, be, brk, Btk, Ca-beta, caup, CG10376, CG10413, CG10543, CG11147, CG11317, CG12024, CG12299, CG12768, CG13300, CG13685, CG1513, CG15923, CG2061, CG2218, CG30114, CG31051, CG31128, CG32037,
CG32052, CG32432, CG32767, CG33307, CG34126, CG3625, CG3679, CG42322, CG42673, CG43736, CG4467, CG4497, CG5466, CG5550, CG6051, CG6329, CG7191, CG7606, CG8539, CG8547, CG8641, ckn, Cngl, CrebB, ct,
dao, Ddr, dia, dpr6, ed, Elk, ergic53, flr, fmt, GalT1, Ggamma30A, GlcT, Gli, GluRIB, Glut4EF, Gyc88E, hdly, Hk, jet, jus, Kank, kek6, LamC, lawc, lmgB,
MFS16, mim, Mmp1, Mtl, mv, nAChRbeta2, NaCP60E, Nak, Pgant5, PGAP5, Piezo, PIG-K, pre-mod(mdg4)-AB, pre-mod(mdg4)-C, qvr, Rab3-GEF, rut, S-Lap3, salm, sca, Scr, Septin1, Shaw, shn, side-III,
spict, SPoCk, sr, Ssl, Tob, Tsen15, tub, vex, vg, Vha26, Zdhhc8

Predicted targets whose best site is 7mer-m8 (116):
- 5-HT2B (5-hydroxytryptamine (serotonin) receptor 2B)
- bdg (bedraggled)
- beat-IIIa (beaten path IIIa)
- beat-IIIc (beaten path IIIc)
- brp (bruchpilot)
- BtbVII (BTB-protein-VII)
- bwa (brain washing)
- Cals (Calsyntenin)
- Camta (Calmodulin-binding transcription activator)
- CarT (Carcinine transporter)
- Ccn (Ccn)
- CG10338 (uncharacterized protein)
- CG10512 (uncharacterized protein)
- CG11791 (uncharacterized protein)
- CG12071 (uncharacterized protein)
- CG12531 (uncharacterized protein)
- CG12795 (uncharacterized protein)
- CG13054 (uncharacterized protein)
- CG13784 (uncharacterized protein)
- CG14186 (uncharacterized protein)
- CG14853 (uncharacterized protein)
- CG14989 (uncharacterized protein)
- CG15803 (uncharacterized protein)
- CG1607 (uncharacterized protein)
- CG17985 (uncharacterized protein)
- CG31191 (uncharacterized protein)
- CG32137 (uncharacterized protein)
- CG32195 (uncharacterized protein)
- CG32225 (uncharacterized protein)
- CG32264 (uncharacterized protein)
- CG32485 (uncharacterized protein)
- CG32647 (uncharacterized protein)
- CG33143 (uncharacterized protein)
- CG3342 (uncharacterized protein)
- CG3356 (uncharacterized protein)
- CG34355 (uncharacterized protein)
- CG34404 (uncharacterized protein)
- CG3631 (uncharacterized protein)
- CG42784 (uncharacterized protein)
- CG42788 (uncharacterized protein)
- CG43795 (uncharacterized protein)
- CG46308 (uncharacterized protein)
- CG5282 (uncharacterized protein)
- CG5758 (uncharacterized protein)
- CG6006 (uncharacterized protein)
- CG6282 (uncharacterized protein)
- CG6650 (uncharacterized protein)
- CG7031 (uncharacterized protein)
- CG7990 (uncharacterized protein)
- CG8611 (uncharacterized protein)
- CG9896 (uncharacterized protein)
- crol (crooked legs)
- Ctl2 (Choline transporter-like 2)
- DIP-zeta (Dpr-interacting protein zeta)
- disco (disconnected)
- dpp (decapentaplegic)
- dpr14 (defective proboscis extension response 14)
- dve (defective proventriculus)
- Dys (Dystrophin)
- Eip78C (Ecdysone-induced protein 78C)
- esn (espinas)
- ey (eyeless)
- Fs (Follistatin)
- GluClalpha (Glutamate-gated chloride channel subunit alpha)
- gukh (GUK-holder)
- heix (heixuedian)
- Hr38 (Hormone receptor-like in 38)
- jef (jet fuel)
- JIL-1 (JIL-1 kinase)
- jim (jim)
- kn (knot)
- Ktl (Kctd12-like)
- mamo (maternal gene required for meiosis)
- Mbs (Myosin binding subunit)
- mub (mushroom-body expressed)
- mus81 (mus81)
- Naa80 (N(alpha)-acetyltransferase 80)
- nAChRalpha5 (nicotinic Acetylcholine Receptor alpha5)
- Nckx30C (Nckx30C)
- NetB (Netrin-B)
- oc (ocelliless)
- Octbeta1R (Octopamine beta1 receptor)
- orion (orion)
- OtopLc (Otopetrin-like c)
- oys (oysgedart)
- papi (papi)
- pb (proboscipedia)
- Pde9 (Phosphodiesterase 9)
- pes (peste)
- Pgant9 (Polypeptide N-Acetylgalactosaminyltransferase 9)
- RASSF8 (Ras association domain family member 8)
- Rbfox1 (RNA-binding Fox protein 1)
- rgn (regeneration)
- RSG7 (Regulator of G-protein signaling 7)
- RunxB (Runt related B)
- salr (spalt-related)
- Sh (Shaker)
- Shawl (Shaw-like)
- sigmar (salivary glands marred)
- SKIP (Shal K[+] channel interacting protein)
- slp2 (sloppy paired 2)
- Socs36E (Suppressor of cytokine signaling at 36E)
- step (steppke)
- stol (stolid)
- Sulf1 (Sulfated)
- svr (silver)
- Syn1 (Syntrophin-like 1)
- Syngr (Synaptogyrin)
- Syt12 (Synaptotagmin 12)
- tant (tantalus)
- tinc (tincar)
- tok (tolkin)
- tou (toutatis)
- Trim9 (Tripartite motif containing 9)
- Trpm (Transient receptor potential cation channel, subfamily M)
- wkd (whacked)

Predicted targets whose best site is 8mer (104):
MtnC, rin, pxb, orb, stumps, CG42458, wgn, sm, pros, Inx2, hbt, roq, CG34451, put, trv, shakB, ChAT, CG31221, CG14082, CG16779, CG14408, oxt, Blos1, Nrx-1, pHCl-1,
Rim, CG8500, Nup160, Ace, Rilpl, Tsf2, CG13559, Dop1R1, Dop2R, CG15385, Ppcs, ChT, Hydr1, retn, CG12194, Dgk, HisCl1, CG31751, CG7058, CG13743, CG46306, Dlg5, cpo, ttv, spab,
CG1504, CG34041, CG42260, DIP-eta, mei-P26, CG4168, Trpgamma, CG10959, CG12605, unc-4, trh, beat-VII, nkd, CG43732, msi, Fur1, Drep4, Slob, Nep3, mirr, Drak, scrib, CG42750, para, VAChT,
Gad1, CG8516, Vang, Gfrl, GlcAT-S, CG43902, AcCoAS, Fs(2)Ket, inaE, Adsl, Hs3st-A, acj6, CG46318, CG45049, pcx, CG13465, sced, heph, Acox57D-d, CG1233, CG11638, CG14762, sdk, Rbp6, kmr,
CG32017, Sema1b, Grd, E(spl)m6-BFM
